Organism: Homo sapiens
Source: miEAA, miRPathDB GO Molecular function mature

microRNAs (2):
- hsa-miR-212-3p
- hsa-miR-326

microRNA set: patched binding
